# CD8 T cells, Retina

Organism: Mus musculus
Source: singleCellBase
Tissue: Retina

Markers, PMID 31843893 (3):
Cd3e Cd8a Cd8b1

Markers, PMID 31843893 (1):
- Cd8a (CD8 subunit alpha)

Subtypes: CD8A T cells
Papers: Comprehensive analysis of a Mouse model of spontaneous uveoretinitis using single-cell RNA sequencing
